Organism: Xenopus laevis
Source: Gene Ontology annotations
Aspect: molecular function
Evidence codes: IPI physical interaction; ISS sequence or structural similarity

Genes annotated directly (3):
- insr.L (insulin receptor L homeolog): enables, IPI with UniProtKB:P27986 PMID:8276809
- irs4.S (insulin receptor substrate 4 S homeolog): enables, ISS
- irs1.L (insulin receptor substrate 1 L homeolog): enables, ISS

GO term: SH2 domain binding
Binding to a SH2 domain (Src homology 2) of a protein, a protein domain of about 100 amino-acid residues and belonging to the alpha + beta domain class.
Identifier: GO:0042169
Parent terms: is a protein domain specific binding
